Organism: Homo sapiens
Source: Enrichr library SubCell BarCode
Set type: proteins located in a subcellular compartment
Resource: http://www.subcellbarcode.org/

Genes (177):
ABI1, ABI2, ADRM1, AFG2A, AFG2B, AIRIM, ALDH16A1, ANKRD13A, AP1B1, AP1G1, AP1M1, AP1S1, AP1S2, AP3B1, AP3M1, AP4B1, AP4E1, AP4M1, AP4S1, AP5B1, ARHGAP1, ASB9, ATP6V1A, ATP6V1C1, ATP6V1F,
AVEN, BBS10, BBS2, BBS7, BBS9, BLOC1S2, C9orf72, CINP, CNGA1, COG2, COG7, COG8, COPE, CPPED1, CRPPA, CUL9, CYFIP1, CYFIP2, CYRIB, DDHD1, DENND1B, DERA, DGKI, DSTYK, EEF1AKMT2,
EIF2B1, ELMO1, ETNK1, EXO5, FABP6, FBXO32, FBXW9, FERMT2, FLCN, FNIP1, FRK, GABARAP, GABARAPL2, GAN, GBF1, GEMIN6, GET3, GYS1, HERC1, HPS4, IFTAP, IKBKE, KIF1B, KLHL26, LSM1,
LTF, LTV1, LUM, MAST3, MEAK7, MINAR1, MKS1, MON1A, MSN, MTMR6, MTMR9, MYT1L, MZT1, NAPB, NCKAP1, NIBAN1, NUDT12, OBSCN, OSBPL1A, PAIP2, PATL1, PEG10, PEX5, PHYHIPL, PLCL2,
PRKD1, PRKD2, PRKD3, PSMA1, PSMA3, PSMA4, PSMA5, PSMA6, PSMB2, PSMB4, PSMB5, PSMB7, PSMC1, PSMC2, PSMC3, PSMC4, PSMD1, PSMD11, PSMD12, PSMD13, PSMD2, PSMD3, PSMD6, PSMD8, RAB3GAP1,
RAB3GAP2, RAC1, RPGR, RRAGD, RUNDC1, SEC23IP, SESN1, SH3BP5, SH3BP5L, SLC35G1, SMCR8, SNX10, SNX16, SNX4, SNX6, SNX7, SPIRE1, SRGAP3, STK10, STK11, STRADA, TANGO6, TBC1D32, TMCO4, TOB2,
TP53I13, TPD52, TRAPPC13, TRAPPC5, TRAPPC6B, TTC12, TUBG1, TUBG2, TUBGCP2, TUBGCP3, TUBGCP4, TUBGCP5, TUSC2, TYW2, UBE2D2, UBR4, VPS13C, VSNL1, WASF2, WDR41, WDR6, WDR81, WDR91, XDH, ZNF277,
ZNF878, ZZEF1

Gene set: U251 Cytosol C1 30609389
